Organism: Homo sapiens
Source: Alliance of Genome Resources disease annotations
Evidence codes: IAGP association of genotype and phenotype; IEA electronic annotation

Associated genes (1):
- INVS (inversin): implicated, IAGP; IAGP PMID:12872123 | implicated via orthology, IEA based on Invs (Mmu)

Disease: nephronophthisis 2
A nephronophthisis that has material basis in homozygous or compound heterozygous mutation in the INVS gene on chromosome 9q31.
Identifier: DOID:0111113
Synonyms: infantile nephronophthisis; infantile nephronophthisis 2; NPH2; NPHP2
Parent terms: is a nephronophthisis
